Gene list: negative regulation of response to wounding
Species: Homo sapiens
Database: Harmonizome dataset GO Biological Process Annotations 2015
Description: Any process that stops, prevents or reduces the frequency, rate or extent of response to wounding. (Gene Ontology, GO_1903035)
Link: http://amigo.geneontology.org/amigo/term/GO:1903035
Set type: biological process

Genes (137):
OTULIN, NDFIP1, IL12B, GP5, MAPK7, IL10, PLAU, SERPINC1, FGF2, NR1H3, IL2, PDGFA, NT5E, GPX1, TMPRSS6, PLAUR, F12, APOE, F11, C1QTNF3, SELENOS, ELANE, PDGFB, CHID1, CYP4F12,
PPARG, TEK, GPX2, NLRP12, GP1BA, FEM1A, ADA, SERPINE2, APOD, IER3, ABR, ADCYAP1, SERPINB2, NLRP3, PGLYRP1, NOS3, NOD2, PROC, APOA1, METRNL, CPB2, C1QTNF12, ZFP36, PRKCD, ACP5,
PTPN2, TYRO3, THBD, GJA1, GHSR, PDGFRA, CD276, RABGEF1, GPER1, PSMB4, UBASH3B, NFKB1, PRKG1, CYP4F2, MMP26, PROS1, RPS19, SERPINE1, RORA, FOXF1, PLAT, INS, TNFRSF1A, APCS, GBA1,
SERPING1, TFF2, TNFAIP6, F2, TNR, PLG, GHRL, KLK8, CASK, KLF4, GSTP1, CALCRL, KNG1, SOCS3, GATA3, SAA1, ISL1, SPP1, PTGIS, TIPE2, ADAMTS18, FFAR4, ANXA2, DUSP10, CD34,
C1QTNF1, WNT4, IL4, KRT1, TNFRSF1B, CD109, ASH1L, EPHA4, IL22RA2, PTGER4, IL2RA, PPARD, CNR2, UACA, VTN, NLRX1, MVK, SHARPIN, BCR, SERPINF1, HRG, ACOD1, APOH, SMAD3, TSPAN8,
TNFAIP3, FOXP3, ADORA1, ADIPOQ, ALOX12, EDN1, HMGCR, SERPINF2, IL20RB, PBK, KLKB1, MEFV
